# EXT1-EXT2 complex

Organism: Drosophila melanogaster
Source: Gene Ontology annotations
Aspect: cellular component
Evidence codes: IDA direct assay

A heterodimeric complex capable of glycosyltransferase activity required for the elongation of heparan sulfate chains. In humans, the complex consists of EXT1 and EXT2. In Drosophila, the complex consists of ttv and sotv.

Genes annotated directly (2):
- sotv (sister of tout-velu): part of, IDA PMID:14998928
- ttv (tout-velu): part of, IDA PMID:14998928

Identifier: GO:0120504
Synonyms: exostosin complex; EXT1-EXT2 heparan sulfate biosynthesis complex
Parent terms: is a transferase complex
